Disease: autosomal recessive hypophosphatemic rickets
Species: Danio rerio
Database: Alliance of Genome Resources disease annotations
Description: A rickets that has material basis in autosomal recessive inheritance mutation in the DMP1 gene and is characterized by hypophosphatemia, rickets and/or osteomalacia and slow growth.
Identifier: DOID:0050949
Synonyms: DMP1-RELATED CONDITION; recessive hypophosphatemic rickets
Parent terms: is a autosomal recessive disease; is a Familial Hypophosphatemic Rickets
Evidence codes: IEA electronic annotation

Associated genes (1):
- fgf23 (fibroblast growth factor 23): implicated via orthology, IEA based on FGF23 (Hsa)
